propionate metabolic process
Dictyostelium discoideum, Gene Ontology annotations

The chemical reactions and pathways involving propionate, the anion derived from propionic (propanoic) acid, a carboxylic acid important in the energy metabolism of ruminants.

Identifier: GO:0019541
Synonyms: propanoate metabolic process; propanoate metabolism; propionate metabolism
Parent terms: is a short-chain fatty acid metabolic process
Child terms with annotated genes: propionate catabolic process (2)
Aspect: biological process
Evidence codes: IBA biological aspect of ancestor

Genes annotated directly (1):
- prpD (hypothetical protein): involved in, IBA

Further genes annotated to more specific terms (1):
DDB_G0287281
